# autosomal recessive intellectual developmental disorder 38

Organism: Rattus norvegicus
Source: Alliance of Genome Resources disease annotations
Evidence codes: IEA electronic annotation

An autosomal recessive intellectual developmental disorder that has material basis in homozygous mutation in the HERC2 gene on chromosome 15q13.

Associated genes (1):
- Herc2 (HECT and RLD domain containing E3 ubiquitin protein ligase 2): implicated via orthology, IEA based on HERC2 (Hsa)

Identifier: DOID:0081203
Synonyms: developmental delay with autism spectrum disorder and gait instability; mental retardation, autosomal recessive 38; MRT38
Parent terms: is a autosomal recessive intellectual developmental disorder
